GO term: chromatin looping
Species: Rattus norvegicus
Database: Gene Ontology annotations
Description: A chromatin organization process that starts with the loading of an extrusion motor (by an SMC family complex) onto the chromatin, followed by chromatin extrusion that stops at loop anchoring sites on the chromosome.
Identifier: GO:0140588
Synonyms: chromatin loop assembly; DNA loop extrusion
Parent terms: is a chromatin organization
Aspect: biological process
Evidence codes: IEA electronic annotation; ISO sequence orthology; ISS sequence or structural similarity

Genes annotated directly (6):
- Brd2 (bromodomain containing 2): involved in, ISS; IEA; ISO
- Ctcf (CCCTC-binding factor): involved in, ISO
- Nipbl (NIPBL, cohesin loading factor): involved in, IEA
- Pcbp2 (poly(rC) binding protein 2): involved in, ISO
- Rad21 (RAD21 cohesin complex component): acts upstream of or within, ISO
- Wapl (WAPL cohesin release factor): acts upstream of or within, ISO

Shown not to apply (1):
- Zfp143 (zinc finger protein 143): involved in, ISO
